# HOXC8 (homeobox C8)

Organism: Homo sapiens
Source: ChEA3 tissue library, muscle
Content: genes co-expressed with the factor in samples of this tissue

Co-expressed genes (300):
HOXC6, HOXC9, HOXC10, EN1, HOXC5, EIF3J, METAP1D, UBE2G2, TBX1, SH2B2, CUEDC1, FHOD1, DNAJB6, QDPR, AVPR2, CTDNEP1, TESK1, ZNF784, ARX, SP2, COX6A2, HOXC4, LBX1, DYNLL2, PDAP1,
RTN2, TMEM143, SCN1B, UBE2B, CNKSR1, ASB12, MAP2K7, CACNG1, CACNG6, PDE4A, DMTN, SIRT2, LRRC20, PMVK, FXYD1, HIF1AN, PPM1J, TMEM150A, NKAIN1, LSM10, KLHL38, DBNDD2, NPEPL1, IMPA2, FAM50B,
MSRB1, RPIA, POLR3GL, YWHAG, RSAD1, CDK11B, SMDT1, ARAF, AARSD1, C6orf136, EIF2B5, NOL3, SGCA, FHL3, ADSS1, MACROD1, HOXA10, FOXO4, GAMT, GPIHBP1, ASB10, UBQLN4, CMBL, LMO1, MT-ATP8,
RP11-64B16.2, ANKH, MID1IP1, NLRX1, STAC3, ECH1, SHISA4, PPP3CB, MFNG, HCCS, BCL7B, POLR2J, BANF1, PPP1R1A, DDX1, TMOD4, MEF2D, GTF3C6, SYPL2, COPS7A, TCF15, STK25, ST3GAL3, FKBP3, CARNS1,
DECR2, CARM1, WDR62, FBP2, CACNB1, GTPBP6, MRPS24, SEMA6C, CDNF, SSU72, HSPB2, TMEM233, MAOB, CDC37, TRIM7, LRRC14B, KCNA7, TMEM52, CBFA2T3, TOB1, CA4, MAF1, TMEM108, ISCU, TECR,
SLC2A4RG, NRDC, VGLL2, S100A1, DBNDD1, PHYH, GOT2, CCDC9B, SDR39U1, ACADVL, PSMF1, UBAC1, TAL2, HADH, PARP3, LTAP1, DHPS, MAPRE3, FAM89B, TRIP10, IFRD2, CLYBL, PROB1, GYS1, ECHS1,
SAMM50, TNIP1, FAM131B, HOXA7, RASD2, TBC1D17, PAQR4, AIMP2, CBX7, SIRT3, HIGD1B, DVL1, BTBD6, H1-9P, ZNF524, INPP5K, C19orf47, CRAT, FASTK, DUSP29, SLC35A4, IPO13, PTGDR2, EXOC3, MAMSTR,
COX4I2, KCNJ12, MSL3, MDH2, DYRK1B, CAMTA2, DUSP26, CHCHD10, D2HGDH, MYPOP, HRAS, CARD10, CIMAP1D, MYOZ3, FTH1P19, TAFAZZIN, NUDT8, NATD1, CHMP6, NEURL1, SPRYD7, TMEM11, CIMIP2B, UCP2, UPK3A,
PEX5, RP11-834C11.12, NDUFS2, FAM174A, KCNT1, MAP2K3, CHRNA10, ZNF865, CFAP46, PRICKLE3, GCDH, LDHD, SPATA2, DDO, HMBS, SCN4B, HECTD3, USF2, MRPL38, CHRNB1, RASA4, COQ9, DENND4B, ZNRF1, PABPC4,
TSR2, RBM18, TPM2, GSK3A, SLC29A2, COQ10A, PRSS56, VPS4A, MECR, NFIX, PRKAG3, CYB5R1, SRPK3, DUSP13B, UBE2D4, RPUSD4, PLPP7, PDK2, GRSF1, ATP5F1D, GPT, KBTBD13, TRIM50, TPRG1L, MRPL37,
ACADS, FRS3, RPP25L, MRPL58, FNDC5, DEDD, ACHE, NFIC, CCDC28B, CPTP, PHKG1, RNF220, SDHC, MYLK2, RP11-730A19.9, CKM, SBK1, COQ3, TNNC2, SOX18, BCKDK, SNRNP35, SLC25A11, MBP, PERM1,
CATSPER3, PCBP4, LINGO4, FAM78B, BORCS6, HIRIP3, MAP6D1, MRPL2, SRRD, ENDOG, CIROZ, DRC4, UBALD2, RWDD4, TWF2, GMPR, TMEM38A, SLC24A3, DEXI, P2RX6, RP11-178C3.1, BIN1, TEF, NDUFB10, SLC38A3
